ESR1 (estrogen receptor 1)
Homo sapiens, ChEA3 tissue library, breast

Content: genes co-expressed with the factor in samples of this tissue

Co-expressed genes (300):
DCPH1, XBP1, MYB, CCDC170, FOXA1, TBC1D9, GFRA1, PLEKHF2, ZNF680, SPOPL, MSI2, RMND1, FAM120AOS, PREX1, RAB6C, MYO5C, MCCC2, GPR160, SMIM14, SLC19A2, CREB3L4, SPDEF, ZMYND11, ERBB4, PPM1H,
TRIM37, APPBP2, TTC39A, GPD1L, ATOSA, SPPL2A, TMEM150C, ST8SIA6, WWP1, TRPM7, EIF4B, ZFP62, GRHL2, CSDE1, DHX40, B3GALNT1, STARD10, CHD6, CERS2, PKIB, ABAT, CTPS2, CAND1, TBC1D30, ERBB3,
EMP2, ZNF24, RPS6KB1, BRIP1, EPB41L5, PPP6R3, SMARCD2, ZNF138, HIPK1, CREBZF, RET, MRFAP1L1, CCDC117, PCMTD2, ICA1, USP32, SLC38A1, ISOC1, SIAH2, FAM234B, TDRD5, FREM2, LARGE1, SPICE1, ARPP19,
SLC7A2, ZBTB41, DDX23, NMD3, ZC3H11A, DNPEP, NCOA3, SYTL2, CXXC5, ANXA9, PSMD6, RAB30, TMEM26, ZMYM2, NRAS, TOP2B, SRSF1, MTMR4, NRIP1, CLTC, MAGED2, AGR3, HMGN1, SP3, LONRF2,
CDYL2, ARID2, GPHRB, NEBL, ELP2, LEO1, MED13, TMEM64, TUBD1, ZNF443, CGN, HEATR6, ZNF572, DIDO1, TSPAN13, PPM1D, VMP1, HACD3, CEP15, SYTL5, GTF2IP4, MREG, PRMT6, ATXN7L3B, TSPYL1,
NBPF4, MON2, ARSD, SLC25A24P1, STRBP, RABEP1, SETDB1, ZNF75D, VPS45, AP1G1, EXOC6, CDKN1B, APBB2, ELAPOR1, KLHDC2, DMXL2, TBK1, BAMBI, SP1, C17orf58, NPNT, SLC39A6, STX16-NPEPL1, CDC50B, ZNF217,
H3C8, LRRC1, H1-3, PARD6B, NUDT12, TNRC18P1, ARFGEF3, ADCY1, ACSS3, DNAJC12, ERI2, CERS6, GATA3, H1-5, DUSP16, UGDH, FAM174B, GABPB1, SNX4, SYAP1, ZBTB2, SIKE1, ZDHHC20, COG3, TBX2,
MGAT4A, KMT5B, FBP1, NBEA, DNAJC22, PATZ1, ZNF92, ENSA, RFX5, ZNF254, HTT, MBTD1, NBPF6, ZNF107, DLG3, PCGF3, LRRC37A16P, PRKAR1A, TLK2, KLHL12, ERGIC1, UBE2QL1, ZSWIM5, AFTPH, CPSF6,
JPT2, SPTSSB, SLC9A2, NUDT16L1, H2AJ, TESMIN, CPNE3, MAGI3, RP11-382A20.3, TOB1, SF3B1, NBN, VAV3, SLC44A1, RP11-248C1.3, DCAF11, UBA5, HECTD1, RNF139, INTS2, ZNF664, MCRS1, POLI, TRIQK, INPP4B,
BCAS2, RERG, PDIK1L, RALGPS2, SUDS3, DENND2D, SYNJ2BP, ZNF239, HECTD2, AKT1, COIL, SHTN1, TP53INP1, KCTD3, PCDHA6, FRS2, CRNKL1, CDH1, ZNF641, PPP1R3D, SKIC8, MAP3K1, H2BC10, C1orf226, NAT1,
DCP2, ZNF263, RALGAPA1, AAGAB, MATR3, SEC22B, NUCKS1, ATG2B, SPATA13, BRWD1, CFAP44, SUCO, H3C7, BMI1, RAB17, SLC35A1, LDLRAD4, HCAR1, ZNF627, BCAS3, AP4E1, RRM2B, NSD1, DDX5, FAAH2,
SCUBE2, PGGT1B, CMTR2, THOC7, RNFT1, EVL, RAB3D, NHERF1, DDX6, ZNF687, ZBTB37, CDC42SE1, BBS4, ENPP5, SIN3A, SULF2, EOLA1, HENMT1, ZDHHC23, LIG1, MAP4K3, HSD17B4, IDE, H3C6, PATJ
